mmu-miR-221-3p
Mus musculus, Enrichr library miRTarBase 2017

Set type: experimentally supported targets of a microRNA
Resource: http://mirtarbase.mbc.nctu.edu.tw/

Genes (27):
Arnt, Arvcf, Azi2, Bnip3, C11ORF52, Cdkn1b, Ddit4, Dennd5b, Ehd4, Fgl2, Ftsj1, Gabpb1, Gata5, Kcnk6, Kit, Psmd9, Rragd, Rs1, Six4, Spib, Tacc1, Timp3, Tox4, Ubac1, Ube2n,
Xpo7, Znrd2
